Gene set: TG(16:0/22:5(7Z,10Z,13Z,16Z,19Z)/22:2(13Z,16Z))
Species: Homo sapiens
Database: Harmonizome dataset HMDB Metabolites of Enzymes
Link: http://www.hmdb.ca/metabolites/HMDB44603
Set type: metabolite
Association: protein-metabolite associations by manual literature curation
Measurement: association by literature curation

Genes (34):
LIPE MOGAT1 APOA5 MGLL APOC3 PNPLA3 CPT1A CD36 LPL CEL MTTP APOA4 PNPLA4 PNLIPRP2 LIPG LIPA MOGAT3 PLB1 APOE CPT1B CPT2 APOA1 DGAT1 APOB SLC27A1
CES1 CETP PNLIP MOGAT2 DGAT2 P4HB LIPC PNLIPRP1 LIPF
